G1/S transition of mitotic cell cycle
Aspergillus nidulans FGSC A4, Gene Ontology annotations

The mitotic cell cycle transition by which a cell in G1 commits to S phase. The process begins with the build up of G1 cyclin-dependent kinase (G1 CDK), resulting in the activation of transcription of G1 cyclins. The process ends with the positive feedback of the G1 cyclins on the G1 CDK which commits the cell to S phase, in which DNA replication is initiated.

Identifier: GO:0000082
Parent terms: is a mitotic cell cycle phase transition; is a cell cycle G1/S phase transition
Aspect: biological process
Evidence codes: IBA biological aspect of ancestor; IEA electronic annotation; IMP mutant phenotype

Genes annotated directly (2):
- cnaA: acts upstream of or within, IMP PMID:8070419
- sitA (protein sitA): involved in, IBA; IEA

Genes annotated directly: involved in, IEA (7):
- sconB
- spt6 (chromatin-remodeling histone chaperone SPT6)
- ANIA_03450 (serine/threonine protein kinase CDC7)
- skpA (SCF ubiquitin ligase subunit skpA)
- rrd1
- ANIA_06333 (uncharacterized protein)
- ANIA_00226 (putative ubiquitin conjugating enzyme (UbcC))

Genes annotated directly: involved in, IBA (9):
ANIA_08092 ANIA_00699 nimX ANIA_05405 ANIA_06715 ANIA_03795 ANIA_02137 nimE ANIA_03154
